Skin Neoplasms
Homo sapiens, Enrichr library GeDiPNet 2023

Set type: genes associated with a disease
Resource: http://gedipnet.bicnirrh.res.in/

Genes (92):
- AIRE (autoimmune regulator)
- AKT1 (AKT serine/threonine kinase 1)
- APC (APC regulator of Wnt signaling pathway)
- AQP3 (aquaporin 3 (Gill blood group))
- ASIP (agouti signaling protein)
- CASP10 (caspase 10)
- CASP8 (caspase 8)
- CD28 (CD28 molecule)
- CDKN2A (cyclin dependent kinase inhibitor 2A)
- CEBPA (CCAAT enhancer binding protein alpha)
- CHEK2 (checkpoint kinase 2)
- COL1A1 (collagen type I alpha 1 chain)
- CSF3 (colony stimulating factor 3)
- CSNK2A1 (casein kinase 2 alpha 1)
- CSNK2A2 (casein kinase 2 alpha 2)
- CSNK2B (casein kinase 2 beta)
- CTLA4 (cytotoxic T-lymphocyte associated protein 4)
- CTNNB1 (catenin beta 1)
- CYLD (CYLD lysine 63 deubiquitinase)
- EPHX1 (epoxide hydrolase 1)
- ERBB3 (erb-b2 receptor tyrosine kinase 3)
- ERBB4 (erb-b2 receptor tyrosine kinase 4)
- ERCC2 (ERCC excision repair 2, TFIIH core complex helicase subunit)
- FLT1 (fms related receptor tyrosine kinase 1)
- FLT4 (fms related receptor tyrosine kinase 4)
- GJA1 (gap junction protein alpha 1)
- GJB2 (gap junction protein beta 2)
- GJB3 (gap junction protein beta 3)
- GJB4 (gap junction protein beta 4)
- GJB5 (gap junction protein beta 5)
- GJC2 (gap junction protein gamma 2)
- GLI2 (GLI family zinc finger 2)
- GNA14 (G protein subunit alpha 14)
- GPR143 (G protein-coupled receptor 143)
- GSTT1 (glutathione S-transferase theta 1)
- GYPA (glycophorin A (MNS blood group))
- HCAR2 (hydroxycarboxylic acid receptor 2)
- HCAR3 (hydroxycarboxylic acid receptor 3)
- HIF1A (hypoxia inducible factor 1 subunit alpha)
- HPGD (15-hydroxyprostaglandin dehydrogenase)
- HRAS (HRas proto-oncogene, GTPase)
- IGF1 (insulin like growth factor 1)
- IGF1R (insulin like growth factor 1 receptor)
- IL1A (interleukin 1 alpha)
- IVL (involucrin)
- KDSR (3-ketodihydrosphingosine reductase)
- KIT (KIT proto-oncogene, receptor tyrosine kinase)
- KRT1 (keratin 1)
- KRT10 (keratin 10)
- KRT17 (keratin 17)
- LMNA (lamin A/C)
- LORICRIN (loricrin cornified envelope precursor protein)
- MBTPS2 (membrane bound transcription factor peptidase, site 2)
- MDM2 (MDM2 proto-oncogene)
- MMP9 (matrix metallopeptidase 9)
- MSH2 (mutS homolog 2)
- MUTYH (mutY DNA glycosylase)
- NFE2L2 (NFE2 like bZIP transcription factor 2)
- NOTCH1 (notch receptor 1)
- NOTCH2 (notch receptor 2)
- NOTCH3 (notch receptor 3)
- NOTCH4 (notch receptor 4)
- NPPA (natriuretic peptide A)
- NTHL1 (nth like DNA glycosylase 1)
- OCRL (OCRL inositol polyphosphate-5-phosphatase)
- ODC1 (ornithine decarboxylase 1)
- PDGFB (platelet derived growth factor subunit B)
- PDGFRB (platelet derived growth factor receptor beta)
- PERP (p53 apoptosis effector related to PMP22)
- PMVK (phosphomevalonate kinase)
- POLE (DNA polymerase epsilon, catalytic subunit)
- POT1 (protection of telomeres 1)
- PPARD (peroxisome proliferator activated receptor delta)
- PTCH1 (patched 1)
- PTGS2 (prostaglandin-endoperoxide synthase 2)
- PTK2B (protein tyrosine kinase 2 beta)
- RELA (RELA proto-oncogene, NF-kB subunit)
- RMRP (RNA component of mitochondrial RNA processing endoribonuclease)
- SLCO2A1 (solute carrier organic anion transporter family member 2A1)
- SMO (smoothened, frizzled class receptor)
- SNAI2 (snail family transcriptional repressor 2)
- SOD2 (superoxide dismutase 2)
- SP1 (Sp1 transcription factor)
- TGFB1 (transforming growth factor beta 1)
- TGFBR1 (transforming growth factor beta receptor 1)
- TNFRSF1B (TNF receptor superfamily member 1B)
- TP53 (tumor protein p53)
- TRPV3 (transient receptor potential cation channel subfamily V member 3)
- TYR (tyrosinase)
- VEGFC (vascular endothelial growth factor C)
- XPA (XPA, DNA damage recognition and repair factor)
- XRCC3 (X-ray repair cross complementing 3)
